Organism: Homo sapiens
Source: Harmonizome dataset JASPAR Predicted Human Transcription Factor Targets 2025
Set type: transcription factor
Association: target gene-transcription factor associations predicted using known transcription factor binding site motifs
Measurement: association by computational motif search

Genes (2500):
TRPM4, GLT1D1, SLC39A13-AS1, CHD9NB, GRK1, H4C15, H3C7, BSPH1, KRTAP5-11, LLGL1, HDDC2, OR6V1, EIF4A3, GDF11, PRSS58, CYP3A7-CYP3A51P, VPS72, SH3BGRL, RNASE12, SRGAP2C, SRGAP2, ANKAR, LRP5, PNKD, ENTHD1,
TRIM6-TRIM34, MTMR9, H2AC11, GKN1, ADAMTSL4-AS2, PRSS48, ZDHHC11, SLC47A1, HNRNPU, SHOX, CEACAM7, IL1RN, MMP1, ARPIN-AP3S2, CHPF2, NAT8, PAQR7, CX3CR1, EGFL8, DOCK10, PCDH10, ZNF215, CNKSR3, CACNA1S, ZNF778,
GUCY1B1, PRR20E, EPHA7, CCL4, SNRPD2, COASY, BRD3OS, GTPBP6, ZKSCAN2, CSRP1, ENKUR, LAMA4, CXCR2, OTOS, CDH18, TCN2, PES1, REXO2, SYNGAP1, IFITM10, SLC25A6, ZNF184, NOTCH4, PRRT2, SLC13A3,
FXYD6-FXYD2, SCRT1, DCTN3, MPPED1, IL18BP, WNT7A, RAX2, PRPH2, NSFL1C, TTF2, CTRL, PTPN6, ZNF77, SPINK14, NTN1, HMGN5, ZNF475, RUMY3, RAMP1, CHADL, HSD17B4, PXDN, ACE2, ANKRD2, TSC22D4,
FA2H, POU2AF1, DDTL, PRPS2, HID1, OR6B3, CRYBB2, SACK1C, STH, PKD2L1, RC3H1, ATP2B4, BCL11B, H2BC4, ANAPC2, FEM1C, UCMA, ENTPD1, CENPX, SP100, LRIG1, LGALS12, LACTBL1, CSF1R, ZW10,
BRSK2, SCGB1D1, PLEKHA4, CHEK1, RPF1, MECOM, SP140L, PPY, LTBR, CCDC89, ABCC9, ANKRD62, KLK6, CEBPE, TEDC1, PDIA6, MED12, GFRA3, FSCN3, PCSK1, DSC3, ABCB7, SMPD4, DSG2, POTEE,
TMEM265, MOGAT1, CNTNAP3, TNFSF12, TBC1D1, DIS3L2, ZNF395, MOGAT3, PQBP1, SULT2B1, ASDURF, OR1J2, HSPD1, NAA25, OPLAH, CDC42SE2, PM20D1, PHLDB1, PDE4C, CASTOR2, OBSCN, TTC4, STOML1, NPRL2, RBMS1,
RPS7, TMX1, CNTD1, COA3, AIFM2, RSPH3, ZDHHC6, VBP1, LY86, CHEK2, CDYL, OR7C1, GPR84, PLCB3, TELO2, TTLL10, CALML4, DUSP12, SRL, NCKIPSD, BACH2, FBXW4, RIPPLY1, EIF5A2, PRR9,
NES, SBDS, ZNF474, OR4X2, GALNT14, ARID1A, TTLL11, GP1BB, LCE3E, SLC38A1, QSOX1, RNF141, OR3A2, SPATA19, GRID1, ARHGEF35, PMEL, IFT46, RBFOX1, SELL, PIDD1, GABRR1, MIURF, SLC52A3, RAB44,
IGSF22, CARS2, SMAD9, SHH, ADHFE1, ARHGAP9, SLC7A8, INHA, ATAD3C, AP1S3, ERGIC3, ARL17B, PDCL2, WFDC10B, AHI1, ITGB8, BIRC7, ITGB1BP1, ZFP62, IGSF9, COX7A1, TRMU, TMEM233, GTPBP2, MAD2L1BP,
MC3R, DRP2, GLTPD2, SPATA17, NAP1L5, CFAP95, SLC12A9, TBC1D4, EIF4EBP2, CCDC192, PBDC1, FABP6, TNNI3, FAM178B, PSMA3, MRPL43, ERLN, GLRA2, TAGLN, PRKG2, SLC8B1, BRAT1, GLYATL1, ARTN, REPS1,
GRIK4, DDX56, SYN3, PIPOX, ATXN7L1, LRG1, SLX9, GLRX5, RFTN1, WNK1, PDZD2, GDF10, HAX1, DDIT4, ERC2, EOLA1, OR14I1, ERBB2, CCL4L2, ABCB4, PLEKHG3, TNFRSF17, CA14, ASPHD1, HRC,
BOK, COQ3, CADPS2, ZNF677, CD99, CHGA, DKK2, SPRR2B, AQP7, TRAF4, RSPH10B, TRPC5, RTL4, RALGAPB, OR4M2B, HECA, OR4M1, EPN1, UGT1A3, DNAI1, PINX1, RAB25, NLRP2B, SCNN1A, SCG3,
PGM2, CCDC188, FAM43A, LILRA2, ZNF461, ORAI3, SLC48A1, CD109, KCNB1, JAM3, CIROP, PROM1, ZCCHC10, CDH19, SERPINA9, CDRT15, OPN1MW3, MYOZ3, SLC22A6, DUSP29, RIPOR2, KCNH8, SOAT2, APOF, DRD5,
WNT10B, SEC11A, PIK3R6, KCNJ14, PCDHA6, BPIFB6, PPME1, PGAM4, LINC02210-CRHR1, OR2T5, KRTAP5-3, SPACA7, TMEM140, KCNE4, FAM240B, PTGIR, STUM, KLC4, BEX2, HCLS1, RNF103-CHMP3, INCA1, SPAG11A, FN1, LY75-CD302,
NT5C1B-RDH14, UBC, SMIM41, TCF7L2, SP140, MIPEP, RAD50, NEURL1B, NHSL3, ARPC4-TTLL3, AMPD2, SLC15A3, HEBP2, MOB2, CARD16, LGALS3, LRRC8C, ZFR2, DYNLRB2, MRPL13, PLK5, PATJ, CEACAM8, SNX32, FKBP11,
BLNK, MUCL1, CLPSL1, GCM1, MPG, FCRL6, LOXHD1, GSTM1, GSTM5, NPFF, PROC, PML, MAPRE3, PPHLN1, OR10H2, TEX13B, ADAM32, DPPA4, CORO1A, FBXW12, NGF, EBF4, PLIN4, SH2B3, KNCN,
ENPP2, ZSCAN26, DUSP13B, QTRT2, CCDC166, NKAPL, DPEP3, ZXDB, NR3C2, LMO2, RERE, LOC112694756, PLA2G2A, MS4A4A, GLG1, PCDHB1, KCNJ15, CRX, CXCL10, PPA1, KRT18, MYOZ2, AUNIP, TAC4, SLC10A1,
CD2, RPL15, POM121C, HAUS7, SLC22A13, KTI12, ALOXE3, UCN, SFXN4, THAP2, SELENOP, HSDL2, ELMOD2, TMCO6, TMEM270, ATP5MG, FAM174C, XPNPEP3, FAT2, RBMY1D, CLEC4F, OR9A4, OR2V2, KCNIP3, ZNF71,
EFCAB12, TNFRSF10B, ZIC3, HHIP, HDDC3, MADD, FCHSD1, PLEK2, HSF2, UGT1A6, NDST4, IRF3, SYT14, CNPPD1, GOLGA6L7, PNLDC1, CPSF3, TET1, RIMBP3C, RIMBP3, MEOX2, NGEF, PAXBP1, ANKRD65, WDR54,
ST13, MGLL, PHC2, SEPTIN11, TAOK3, CFAP144, GRID2, PDIA2, SEC24D, POTEF, ARSL, SCARF2, CRISPLD2, CXCL1, LFNG, KRT13, ANO3, GALP, TSPAN32, KCNA4, DDX3X, TCF19, CCHCR1, RSKR, SGMS1,
RBM43, DYNC2I1, PDE5A, AZGP1, ETV2, KLK14, OR10A5, MPP3, NCOA3, TOMM7, EDDM3B, RNASE7, P2RX4, IL3, TMEM236, CHRD, TMIGD1, SLC35B2, KRT24, OLFM4, ELOA2, CA6, OR7A5, MMP21, GOLPH3L,
OR8D4, PROP1, PABPC1L2B, ZNF300, GARIN2, PKMYT1, SLC24A4, F5, CIMIP2B, TNFSF12-TNFSF13, KLK15, LURAP1, BORCS6, ZNF136, SSNA1, EPCIP, ACAD9, METRN, RAB9A, LYZL4, LOC390937, PTPRD, PLAUR, PRKAR1B, SLC5A10,
AK8, RBMXL3, ZNF425, ZNF398, ACD, PPP1R17, QTMAN, CDHR3, FDX1, SAP30L, UPF3B, P3H2, CLPS, G6PC2, NPY2R, CHRNA5, ANKS1A, TAF11, LIPT2-AS1, MYO1G, ZCCHC12, CCDC68, COL14A1, OR13D1, FOXB1,
AGBL1, IZUMO3, AGPAT1, WBP1, NPRL3, ICAM3, APLP2, NANOS2, THSD7B, XIRP1, NUMBL, AURKAIP1, GPRASP2, SDHC, UBL4B, ZNHIT6, SLAMF1, CITED2, PRSS53, CHURC1-FNTB, SCGB1D2, AK1, PKN2, DZANK1, PPP3CA,
SMARCA1, FANCI, NRROS, PGPEP1, LIN9, COPZ2, GMCL2, ABCA5, DPEP2, TRAF3IP3, FILIP1, SMDT1, COL27A1, OR1B1, DCSTAMP, MAPKBP1, SSTR1, TSPAN33, LTBP3, PPP1R37, PPP1R3F, KRT71, ACTL7A, HGSNAT, TFEB,
SLC26A9, CCDC22, RAB41, KCNE1, GAGE12B, AOC3, MBD1, BLOC1S2, TAS2R4, ZNF416, LLGL2, COMP, ZNF513, GRB14, TREX1, PHGDH, ZNF697, RARA, CLDN9, KIAA1755, CABP2, BCL9L, TM7SF3, BTLA, RETN,
PAGE4, MTFP1, RPL23A, TSFM, ECHDC1, RPP21, RHBG, FABP7, CYP4F3, ART3, MRPS10, PABPN1L, ANKDD1B, AZIN2, GPCPD1, ARL15, KRIT1, SPEF2, SACK1E, NEXMIF, SLITRK1, TWF1, MFF, SPAG17, KDM3B,
CDCA7, OR10H3, SLC25A45, HDAC7, TRIM43, SF3B1, C2CD4D, PTDSS1, CLDN15, SPDYE10, ASB8, PDE7A, SEC14L2, PRKCSH, HAMP, FOLR2, TMEM127, DDO, CD80, ISM2, RUNDC3A, RAPGEF3, GFM2, RRP9, HLA-DMA,
LMBRD1, RABEP2, LYRM9, TPM2, EFTUD2, TEDC2, PIH1D2, NKAPD1, DAPL1, VAX1, ANKFN1, REX1BD, CDCP2, AP4B1, HNRNPUL2, TMEM33, COL6A6, NMD3, S1PR3, BLOC1S3, XKR6, PPP6C, SLC25A21, KRT36, SHD,
ATP13A4, ARHGAP11A, PLCD4, CDC25A, DENND2C, CCRL2, SLC7A6OS, PRMT7, NALF1, ANXA8L1, SNX12, UNC13D, BEX5, ZNF761, P2RX2, MRPL35, SLC25A2, TTC17, RUMY1, TREML2, QPCTL, CKMT1A, CKMT1B, TAF11L7, HAPLN1,
MYH11, LYPD1, VPS35L, GRIK5, SCAI, ACSM2B, C2CD3, IFIT2, MAP4K2, POLD4, MMP16, LDLRAD1, CMTM5, SLC6A20, COXFA4L2, BBS10, ATOH8, DEFA6, USP4, AMH, SERPINB13, ZNF511-PRAP1, SLC16A13, KCNK7, XPO1,
CCBE1, PPP1R8, LYZL6, TIMP4, RAMACL, AKAP5, RIMS2, NCR2, CNDP1, CLEC10A, APOL6, PIGG, ZNF721, FUT7, IKBKE, LLPH, VPS52, RPS18, USP38, B4GALT2, MRPS15, CAPN11, CMA1, PTPRA, CCL8,
ZNF845, LYST, CCL11, GPR15LG, RARRES2, CEP70, NKX3-2, SACM1L, UCHL1, KCNA2, PNMA6F, USP25, VSIG2, ARHGEF7, CNTNAP3B, PMP22, CCDC62, BRD10, EXOC1, IL10, POTEG, GPR62, UBE2V2, CFAP97D2, MAGED4,
ALKBH1, TBK1, CLEC4E, OR8D1, NOSIP, ASCC2, AHDC1, CTDSPL2, MPZ, MRLN, SPNS1, MAGOHB, CORO7-PAM16, SCN10A, CASP1, KCNS3, TOGARAM2, DTX3, SEL1L3, ARAP1, USP19, RLN2, MEPCE, DPT, ZNF274,
CPA4, DEFB106A, IFTAP, PLAGL1, PROZ, RIOK3, ACSM5, PCP4L1, INA, PLP1, AP2A2, SLC13A1, SPOCK3, CLEC4D, CD1B, HOMER1, ABI3BP, PSG8, MSN, DISP1, CLCF1, RALY, ATG16L2, NPBWR1, AFM,
CSTF2, TAFAZZIN, LZTS1, MMAB, CA9, MGARP, NINJ2, FBXO30, MAD2L2, MT1X, ITGA1, PELO, SEC14L3, PYHIN1, CADM2, MATK, THAP9, ASGR1, TSHZ1, FAM222B, ERAL1, ZFP92, PSG5, GRM6, NEURL4,
ZFP3, LCMT1, AGA, NRG2, CENPS-CORT, ZSCAN16, STPG3, FMO4, YAF2, NABP2, APOBEC3G, LCE3D, TAS1R3, SIX6, SBF1, OPRK1, SMIM35, GSTM3, TG, LANCL1, ESX1, STAC3, DHRS4L2, NPHP4, CHST9,
GTPBP8, FLNA, EPHA5, MST1R, NPY4R2, WRAP73, KRTAP5-7, TNFRSF10A, SLC25A5, DCLRE1C, IL20, WDR6, DOK7, B4GALT3, EPS8L1, SMOC2, FBXO9, OSGEPL1, CHRAC1, ARHGDIB, CSHL1, PYDC1, HBD, EIF2B4, EDDM3A,
CCN5, POLGARF, GATB, FRMD4B, IGFL4, WFIKKN1, POU2AF3, ATP2C2, MAN2C1, IRS1, PCDHGA8, RIMBP2, TSPYL5, EFHC2, ZNF367, ROBO2, ISX, ZNF791, CCDC197, MYH6, FUS, CAPN9, CD70, ZNF683, GRK3,
CXCL8, MCMBP, PSMD3, MNDA, MGST1, VPREB3, INTS4, ZRSR2, ATG16L1, PLEKHH1, KRT32, ORC4, AGA-DT, ZNF292, LRRC3C, RSPRY1, PSME3IP1, IFT57, ADAMTS20, ZNF181, C3, NPY1R, KRTAP5-2, FAM174B, POLG2,
TFR2, RTN1, TCEAL6, RGL4, GGN, PTGFRN, BZW1, STRADA, SPATA31C2, COPS8, ESD, CELA2B, AK3, CCDC38, PMFBP1, SNRK, SLC22A23, CCDC27, ZBTB9, CAVIN2, TAF12, CXCL11, PRR35, TIMP3, KCTD11,
CSNK1G1, NRP2, FBXL15, SPRY3, GNPDA1, EVI5, UBASH3B, TAL2, ULBP2, TNFSF15, GRK7, SLC17A7, SNRNP70, POU2F3, ATAT1, CABIN1, MICALL2, PF4V1, PCSK7, BRS3, ACBD3, NRGN, KDF1, SLFN11, CD300C,
FMN1, PAWR, B3GNT8, TSPAN6, APOBEC3D, IER5L, LATS1, POLR1A, SOST, OLIG3, MCEMP1, CRNN, SLC2A12, UBALD2, EIF4E3, TEX35, CPNE5, NUDT21, DDX41, RBMY1J, RBMY1B, SSBP2, OTX1, TNFRSF9, TMEM176B,
CFAP298, CFAP298-TCP10L, DNM1, TOMM5, UNC93B1, DCHS2, SPRR2A, CCER2, PTPRN, SBF2, RBMS3, VPS50, HDGFL1, EXOC3L2, GUCY1A1, GALNT18, RYR1, GVQW3, ALPP, TEX13A, H2BW1, ARHGEF11, FAM168A, CTNNA3, MRGPRE,
EMB, VN1R2, MAGEA11, NRAS, FAM50B, ZNRD2, RDH16, HACD3, OR2B6, PAQR5, SIGLEC9, TRPC3, DOCK1, PPP1R26, ZNF250, ARRDC4, TRPM2, PRM3, VPS4B, RPAP3, SPMAP2, KSR1, ITGA7, BLOC1S1, ZIK1,
RBM45, DRAP1, SLC45A3, WASF1, CDC40, KRI1, BAHCC1, ELOVL7, STK32A, PSD3, CXXC1, PAPLN, ALAS2, WDR25, PCSK6, BIRC2, LDHB, ZNF418, SKOR1, SEPSECS, AQP10, CYSTM1, N4BP2, KCTD17, CA5A,
H2AB2, CDPF1, PRR14L, ERICH6, N4BP3, ANKRD63, SLC71A1, JTB, CTXND1, PEX5, PIGS, ATP13A5, APOL2, CAMK2A, STARD8, LARP1, GPATCH3, SPATA31F3, AVPR1A, NCOA1, UPK2, ANKRD22, DDX51, NOC4L, PODNL1,
BCAR1, CTNNBL1, SLC9A1, GFRA1, TMPRSS5, SH3GLB1, ANKRD34A, SYT13, TNFRSF18, PPP2R3B, HELB, C1GALT1, UGT1A4, PROSER3, HSPB6, FADD, LANCL2, EXTL1, PRR12, APOBEC3H, SLC4A1, CD300LG, KRTAP10-10, ZNF385D, NXNL1,
MRPS23, MUC12, KSR2, OR6M1, MC4R, PNLIP, VIPR1, PYCR3, MYO15A, EDEM3, AOC2, CPNE2, RBM14-RBM4, KLHDC3, KCNK15, ASAP3, TESPA1, PEX14, TRPC1, PATE1, TSPOAP1, HES2, TAS2R42, SERINC4, CYB561D1,
REXO5, ARMCX5-GPRASP2, SOX4, KRT2, TEX13C, ZNF587B, GNRH2, PLA2G15, RAG2, MYO15B, MUC6, SYNM, NEDD1, CHML, ABCC5, UGDH, PRSS55, SLFN5, UBR3, CSF3, HYKK, ZNF93, OR56A1, HOXD12, LRRC74A,
ANP32E, SEMA3B, TXK, HAPLN3, P4HB, LGR5, STOML2, TAS2R10, FAM221A, KLC1, ISOC2, CCR7, BAZ2A, KDM4F, PCDHAC2, BAIAP2, MYBPC1, LY6S, EN1, ZNF217, MRPS24, GLS2, RASSF3, DCLRE1A, NHLRC2,
RGPD5, EMC10, GARIN5A, FHAD1, COPS2, PPP2R1B, DBI, ZBP1, DDX28, TREM1, ZNF442, SHISA3, PHF21A, SEMA3E, SOWAHA, NLRP6, SCART1, TBC1D10C, SLC25A52, NRN1L, SLC2A7, BAALC, TIPARP, SYT1, PIGX,
SSX5, AFG1L, SIAE, TNNC1, SLC9A5, SECTM1, CR1, VCP, CNTN1, HLA-DQB2, CD38, RGL2, TLR3, RLIG1, ATRIP, DCAF8, FEM1B, RNF6, ASIC4, CD47, SPPL2C, DMRT2, CLCN5, RUNX3, PLCH2,
PRKD2, LOC107987479, KLHL35, BUB1B-PAK6, PCNX2, CDIPT, FXYD3, SPACA6, GNRHR, IRS4, FBXO28, GJA5, PKLR, ZNF223, CNOT10, SCN3B, GATC, TRIAP1, PCP2, CHMP4B, HTRA4, UGT2A3, MDGA1, DEFB131B, ATXN3L,
TRIM5, OR56A3, ULK4, KLHL2, HNRNPH2, KRT34, MOSMO, RET, MYCN, CUEDC2, CD81, FDXR, MORF4L1, NEFH, SEMA4D, NFE2L1, ZPBP2, CEACAM4, ITPR2, ACOX1, TEN1, CABP5, NAT14, GLI1, SLC51B,
UBA1, KHK, MUC4, GPATCH2, LYSMD1, MCCD1, TMC3, ZNRF2, SFI1, UBR7, PTPN12, TDRD10, SHE, RCSD1, NLRP12, OPHN1, EFEMP2, LGI1, DUOX2, DUOXA2, GSTT2, NFATC3, NOL3, ZNF682, ACKR1,
PTHLH, HOXC4, PGAP3, VTI1A, CBX8, SOX14, TMEM8B, MT2A, ZMPSTE24, APEX2, SEC61A1, HNRNPK, ABHD4, FBXO25, PSMA2, SLC38A11, GLIPR1L1, DLL1, ZNF431, TMPRSS13, TTC23L, ANKIB1, OR51V1, TMTC4, MTCL3,
CD6, ZNF420, LAMC1, ST20-MTHFS, PLAC8, C1QTNF1, HERPUD2, GMNN, TRIM31, OR1K1, NUMB, CD34, ANGPTL4, RBMX2, TAS2R16, TSC22D1, MEX3C, TTC34, PLCXD3, IQSEC3, HMGB1, EEF1AKMT2, TOP1, TPI1, OR11G2,
BRD2, AKR1C2, CPED1, MAP3K1, PNLIPRP1, KLHL8, RTP2, PROM2, GTPBP3, ANO8, ARL13B, CIDEC, TCAP, ZNF354A, TNK2, CLDN7, ASH1L, MSTO1, STAC, FCN3, UBE2M, ATP4B, FRG1, KRTAP8-1, PTH2R,
ANKRD55, SSR2, ARMH4, UPRT, MAPKAPK2, LZTFL1, SMARCC1, CALY, METAP1, TMC4, SLC35D3, DPYSL3, GSTT4, TMEM181, CXCL14, LRP12, KIAA1217, GNG12, PNLIPRP2, HAND2, P2RY2, OR5M3, NME7, BLZF1, STXBP5,
ARSK, SULT1A3, SKIC3, TSPAN5, CYP1A2, ZNF486, KCTD5, STK39, TMEM252, RLF, GPT, CCL13, TIGIT, MCM7, FABP3, TLK1, PSMD10, ATG4A, PLXDC1, NIT1, ACSM3, PFDN2, IP6K1, KCNAB2, VCAN,
BTG4, HOATZ, RNF5, OR5AU1, ACTR3C, MYO1E, SFTPA2, SIPA1, PPP2R5B, MGAT4A, CNTN2, ADAM30, SMARCB1, RPL7A, TIMM10B, ARFIP2, MICU2, FAM241B, NUDT16L1, WRNIP1, LAPTM4A, MAGEC3, SMAD3, ELL2, HINT1,
MTERF3, TMEM182, SLC67A2, PTX4, LDB2, USP54, PARP3, NOBOX, IL15, POLR3G, CHIA, PPP2R3C, RORB, OR1N1, IGSF10, FGF17, SLC10A2, UTS2B, NRK, PLIN2, OR2B8, RXRG, FSD2, IFT70A, MTR,
GHRHR, SETX, GLDC, GABRQ, CCDC169-SOHLH2, OLA1, RNF39, MLKL, MYEF2, SLC12A1, FOSL1, TOM1L1, CHST14, EBF2, TMEM63B, PLEK, FSIP1, TBCCD1, TGM5, PRDX5, SGO2, MPHOSPH6, OR4F17, UBE2L3, VASH2,
TMA7B, CNGA1, NPC1, BMP15, OR2AT4, GP9, GCSAM, LMO1, CDH15, GPANK1, DCP1A, ABR, CELF2, RHEX, SLC50A1, IVD, ARCN1, KRT76, RIDA, TNR, EBLN1, DENND2A, FGA, DSCAML1, C1QTNF9B,
TMEM151B, INHBA, NDFIP1, EBLN2, CPNE1, EPPIN, ZNF836, NHERF2, CCDC39, TUSC2, LHFPL6, TLCD5, CATSPERH, C2CD2L, PINK1, MAFB, DIAPH3, FLOT2, INTS7, DTL, ARHGEF19, ZNF160, SFTPD, EOMES, TRAK1,
LGI4, PTK7, MYOM2, G0S2, GXYLT2, RCAN2, RIC3, TAF11L9, TAF11L10, TAF11L8, SAPCD2, ITGAV, DNAJC18, ZBTB12, ID4, SHROOM3, PHC1, DSE, ACOX2, GRIA1, EPHA6, TMEM88, EPHB4, TRIM46, GPAT2,
HIC2, UQCC3, PRLR, RORC, CXXC5, NRCAM, MUC21, AXL, MMP12, RAPGEFL1, PIM2, CXCR5, DPYD, WFIKKN2, SAA2, RHOH, MRC1, SHCBP1, MPL, TXNL4B, BOLA2B, DDI2, SULT1A1, SULT1A2, OLFM3,
SOX10, MYNN, TSR1, PYDC5, CACNA1E, CDKN2B, ANTKMT, KLHDC4, TUBA3E, TMEM147, IFT80, METTL1, ENOX2, GFM1, SEBOX, NLRP3, CHAC1, DCX, ATP2A2, KRTCAP3, UBE2Q1, AK2, TLE2, UFM1, GPR162,
FOXL2NB, FOXL2, SMC5, NCOA7, IL21R, MFAP4, SLC6A4, YIPF1, ERO1A, DEFB132, DCTD, SERPINA4, SERPINA5, ROGDI, SRRM1, MEFV, MSMP, CHURC1, SYT5, TMEM92, PRKD1, WFDC3, DNTTIP1, ANK1, NR4A3,
GFRA2, CT47A7, SLC39A11, CPSF4, KIAA1671, OR2A14, SNRPD3, GUCD1, MCRS1, PRPF40B, GRAMD2A, PTGDR, PNRC1, DEFB121, OR10AG1, GGTLC1, ELP5, ZNF578, MRPS31, LRFN5, SLC41A2, FAM131C, GHR, DCAF10, UGCG,
UBXN2A, HTR1B, PDXK, RPRD1B, S100A10, LMNB2, TENT5D, ADH7, ITGAX, ZIM3, ITSN2, DLC1, ZNF234, CCL7, PNPLA7, RASGEF1C, RFC4, OR8B2, OR8B3, FCER1G, SULT1A4, UCP1, MSANTD1, GLB1L2, TM9SF3,
LGR4, FASN, ACSF2, SPAM1, TMED9, OVOL2, SEMA3D, LAMTOR5, SERBP1, KIAA0753, TXNDC17, BAZ2B, SP6, NDUFA1, RNF113A, RINL, OR5AC2, BRINP2, CNBD1, NKAIN3, EID2, SLC25A26, BPHL, GREM2, ETV5,
ERMAP, NCKAP5L, ZSWIM9, ZNF197, BIK, PDLIM2, SOAT1, OR1D2, CPXM1, OASL, DNAAF19, VGF, GDPD2, DNAJB7, ERMN, SSX4B, KRT17, GFAP, NPPB, GLO1, VSIG1, MAD1L1, DPM2, SPPL2A, SHISA9,
NDUFA2, HNRNPA3, SRRM4, IFT70B, RUMY2, MYBBP1A, NNMT, CCDC28A, NOXRED1, ZNF383, ZNF585B, FBXW7, MAGI2, ISOC1, TGFB1I1, ARF4, LINC02762, CDC7, AGBL4, CCDC182, HAO1, BRINP3, CDKN1B, SERPINB7, RBAK-RBAKDN,
CSH2, CSH1, EFR3B, PLCXD1, ULBP1, SLC49A3, PAPOLA, CCDC110, PITPNC1, STON1-GTF2A1L, TADA2B, NLGN1, TMEM184A, CLHC1, GSK3A, KHDRBS2, ABI2, GADD45G, FGF13, COG1, KRTAP9-8, OR2G2, PITPNA, RCBTB2, NUDT12,
HIP1, EAPP, SLF2, PPP2R1A, GUCA1C, OSBPL2, YWHAB, HS3ST1, OTOF, ETF1, WASF3, SRFBP1, DEPDC1B, CNTN3, BCAT1, SLC51A, ZDHHC19, ZNF480, NAV2, ADGRG4, TIRAP, SMIM10, TEP1, TSKS, KMT2A,
SF3B4, SLC5A9, GSX1, ANKRD49, MRE11, MROH6, RGS5, NOL4L, ZNF514, ZNF616, PKP1, KCP, ZNF705A, TUBA1A, AIMP1, MDFI, FRS3, TOMM6, KRT9, CMSS1, CA3, ARL10, ATP1A4, LYPD2, ZCWPW1,
CNGA2, DOK1, CMTM8, CD74, HOXC10, MFAP2, STYXL2, RXRA, KPRP, NR2F2, GUCA1ANB-GUCA1A, WIPI1, NAA50, ATP6V1A, TPM3, RNF145, CCL15, PHB2, EMG1, SLC17A9, RNF138, CEACAM21, ZNF841, ZNF432, KDM4D,
CWC15, OR2B11, HPX, DMAP1, KCNG4, PRDM2, BCKDHB, GLDN, STON1, OR9Q2, OR2Z1, ALG9, GIGYF2, PNPO, CAPN6, TSPYL1, STMN2, RASSF10, FGF5, HGD, CD79B, CRLF2, AGAP5, RLN1, DUS2,
TUBA1C, UPK1A, ALDH1A2, MAP1LC3B2, SMC6, SLC35F1, MUCL3, MUC7, CLEC7A, HOXC6, ANGEL2, MTARC1, TNFRSF10D, S100A9, MAMDC2, KLKB1, PRR15L, ARID5B, CTNNB1, HHIPL2, ZNF526, TIPE1, CFC1B, BPTF, ATOSA,
SLC7A11, TRAF1, UBLCP1, RNF182, P2RY8, SCD5, CT47B1, ANKS4B, ZNF648, KLHL14, ADGRG3, ITPRIPL1, CT47A4, CT47A3, CT47A2, CT47A9, CT47A8, CT47A6, CT47A5, CT47A12, CT47A11, CT47A10, DHRS4, QNG1, DMRTC1B,
CHST8, SPECC1, WFDC12, SLC9A7, ZFP36L1, GALK1, PDE1C, UBA2, SULT2A1, MYLK3, CP, LIPE, CTAG2, EPN3, TRIM8, SEC62, KCNJ5, MMD, STRC, PGAP4, CCIN, DSG3, NDUFB9, ADISSP, SLC5A12,
IQCF5, SNED1, PRAC1, CES2, CIAO2B, CEP128, BIRC6, FAAP100, CHMP7, IDI1, MTBP, DPP6, GRM7, MAL2, ODF2, FPR1, FRAS1, GRAP, DRC11, IL5, MYL2, GZMB, DR1, TTC1, CHIT1,
VWA7, DDIT4L, COMMD8, MRGPRX4, RASIP1, TMEM132A, MASP1, GTF2E2, PXDNL, CNIH3, HEPN1, CDK2AP2, PRR23D2, ADGRE2, GJB1, CCT2, FPR3, TMEM41B, IPO7, SMCP, NKX2-1, EFNA3, FAM171B, NKX6-1, EML2,
COG3, A2ML1, USP5, AMOTL2, TTC9C, KAT6B, CECR2, SLC10A5, RPS6KA2, TMBIM1, CPA6, INTS5, SUN3, SPPL3, ANKRD33B, IPO9, LRRTM2, HS3ST3B1, SPOCD1, PSG7, AMHR2, KLF13, OR13C2, SSC5D, ZSCAN21,
NPB, SLIRP, FAM236C, TXNDC12, BTF3L4, CHRNB1, CEP63, EDF1, COL6A3, S100Z, GMPPB, KLHDC9, MAGEH1, MYH7B, FTCD, LAX1, NID2, FAM185A, ATXN7, ASPDH, JOSD2, SOS1, POU2F1, RESP18, KRTAP10-8,
SEMA4C, MDFIC2, GRIA4, MAP3K13, SCLY, HDGFL2, CCDC102A, NRBP1, LRRFIP2, DEFB135, RMC1, TEX26, HES7, FIGNL2, ZBTB38, SKA2, ACTR10, DACH2, OXSR1, DRC1, LPAR5, RPS14, CCDC167, CELA3A, IGFBP6,
SCGB1C2, OR13J1, FAM9C, SFT2D2, THOC7, SPDYE8, OR6C2, OR7A17, BSDC1, TSPAN11, GUCY1A2, LURAP1L, POTEI, POTEB3, KRTAP9-6, RBP7, OCLN, TM4SF19, SMN2, SMN1, CUX1, ATP8B4, TEX264, MAPRE2, DHRS13,
MED4, GDPD5, ATP2A1, SLC27A3, LRRC10, AAAS, CYB5R4, MCCC1, BCAP31, DDIT3, APOBEC3F, NOL7, FRG2B, FRG2, GK3, ZNF782, CYP4B1, UTP6, RDH13, SLC25A47, DCDC2, MAP9, VTCN1, OR5L2, STX18,
MANEAL, OCA2, ALOX12, TLE3, VDAC2, SEC13, TUFT1, FAM89B, NADSYN1, PABPC1L, XPR1, OR2T2, GPN1, DEFB110, HCAR1, ATXN7L3, FAM131A, CDK5R2, H1-8, SEC23IP, TENM1, HERC5, ATXN7L3B, SIGLEC12, PARP2,
WDR48, CEBPZ, NDUFAF7, RBM24, DEFB127, MAGEB3, EXOSC2, RGS10, CXCL16, APBB1IP, MGAT4C, MED11, NKX2-5, RHOT1, APOBEC3A_B, NAALADL1, GLT8D1, HSD17B1, ORMDL2, UBL7, LIMS2, OR52B4, TRAM1L1, ZP4, DPAGT1,
EML1, OR1R1, CYP21A2, LDOC1, S100A6, SDHAF1, MIOX, RPSA2, GPR153, ZNF34, STX2, TXNDC8, INPP4A, ARHGEF40, CD9, HOXB13, POU4F1, SDCBP2, RPL30, ANKRD40, TXLNB, SLC7A5, TMEM267, RFX7, RPE65,
PFKFB4, ZNF135, MAPK10, CYB561D2, PDGFB, GSG1L, PM20D2, HSD3B7, RNF11, FBXW10B, EVX2, NDUFA5, CCDC88B, RBM10, RNF214, KCNT2, MCU, RBM17, ZNF280B, GNG11, ALS2, LSM4, EFCAB6, STX6, MPND,
GPX7, MYSM1, LIN7A, RAB1A, WARS1, IARS1, ICA1, CLEC12B, SLC5A11, THAP8, ATXN1, BMP3, P4HA2, GPR50, PALMD, INO80E, CYP2W1, SULT1C4, UBL4A, CHCHD5, NACA2, RPS27L, RABL3, ENDOU, TP73,
LINGO4, PPP1R35, SCYGR5, COPS3, DHCR7, NPLOC4, GNG5, C1QTNF5, RAD17, OR2D2, RADX, PLAC8L1, COPS7B, ZNF785, UBE2E2, CCDC92B, ZFAT, CCDC77, KDM5A, WDR20, HSP90AA1, TTC29, AP3S1, TRIM14, CDK5R1,
LUM, KLRG1, CEACAM5, LENG8, SPANXN2, ACAD10, C6orf89, PLA2G4C, GPATCH4, ZNF846, ABL2, ZNF165, LOC107985101, TIMM23, OR5M1, RNF146, ISLR2, HNF1A, CCER1, ADRB1, HAL, ABLIM3, GDAP1L1, TRPV5, UCK1,
SLC17A6, MSL2, MTMR1, MICB, LIME1, HERC3, ATG12, BDP1, DXO, RPS4Y1, TLE6, SLC12A5, FOXB2, TPRX1, GATM, AFG2B, STAT3, DAB2IP, UCHL5, HTATIP2, HPDL, TMSB10, GPKOW, DNER, LIN37,
EP400, ULK3, ABHD2, FRK, MTIF3, NUF2, SLC2A8, PSMD12, NXPE2, ACOT9, RASA2, INO80B, CCNDBP1, REEP4, FANCC, RABAC1, PKN3, CCDC91, CATSPER3, POLR3D, RHBDF2, RAB6D, ZPR1, IFT38, OR10G6

Gene list: ZNF189
zinc finger protein 189. Kruppel-like zinc finger proteins such as ZNF189 contain a conserved stretch of 7 amino acids that connects a variable number of DNA-binding zinc finger repeats of the cys(2)his(2) (C2H2) type (summarized by Odeberg et al., 1998 [PubMed 9653648]). Approximately 30% of human Kruppel-like zinc finger proteins contain an N-terminal Kruppel-associated box (KRAB) domain. The KRAB domain consists of approximately 75 amino acids that may be subdivided into an A box, which is present in every KRAB domain and is essential for transcriptional repression, and a B box, which is not always present.[supplied by OMIM, May 2010] (NCBI Entrez Gene Database, 7743)
Link: https://ncbi.nlm.nih.gov/gene/7743
